Organism: Mus musculus
Source: TFLink, small-scale evidence

Targets (17):
- Bglap2 (bone gamma-carboxyglutamate protein 2): chromatin immunoprecipitation assay, inferred by curator [GTRD, TRRUST]; PMID 29087512, 27924024, 22585661
- Bmi1 (Bmi1 proto-oncogene, polycomb ring finger): chromatin immunoprecipitation assay, inferred by curator [GTRD, TRRUST]; PMID 29087512, 27924024, 23708658
- Cdx2 (caudal type homeobox 2): chromatin immunoprecipitation assay, inferred by curator [GTRD, TRRUST]; PMID 29087512, 19564890, 27924024
- Dkk1 (dickkopf WNT signaling pathway inhibitor 1): chromatin immunoprecipitation assay, inferred by curator [GTRD, TRRUST]; PMID 29087512, 27924024, 25199832
- Eras (ES cell-expressed Ras): chromatin immunoprecipitation assay, inferred by curator [GTRD, TRRUST]; PMID 19366700, 29087512, 27924024
- Esrrb (estrogen related receptor, beta): chromatin immunoprecipitation assay, inferred by curator [GTRD, TRRUST]; PMID 29087512, 27924024, 23040477
- Gata6 (GATA binding protein 6): chromatin immunoprecipitation assay, inferred by curator [GTRD, TRRUST]; PMID 17615266, 29087512, 27924024
- Idh1 (isocitrate dehydrogenase 1 (NADP+), soluble): chromatin immunoprecipitation assay, inferred by curator [GTRD, TRRUST]; PMID 29087512, 27924024, 22585661
- Lin28a (lin-28 homolog A): chromatin immunoprecipitation assay, inferred by curator [GTRD, TRRUST]; PMID 29087512, 27924024, 25240402
- Nfkb1 (nuclear factor of kappa light polypeptide gene enhancer in B cells 1, p105): chromatin immunoprecipitation assay, inferred by curator [GTRD, TRRUST]; PMID 20684313, 29087512, 27924024
- Nr0b1 (nuclear receptor subfamily 0, group B, member 1): chromatin immunoprecipitation assay, inferred by curator [GTRD, TRRUST]; PMID 29087512, 27924024, 20937355
- Snai1 (snail family zinc finger 1): chromatin immunoprecipitation assay, inferred by curator [GTRD, TRRUST]; PMID 29087512, 27924024, 25240402
- Tcf3 (transcription factor 3): chromatin immunoprecipitation assay, inferred by curator [GTRD, TRRUST]; PMID 18177668, 29087512, 27924024
- Tcf7l1 (transcription factor 7 like 1 (T cell specific, HMG box)): inferred by curator [TRRUST]; PMID 18177668, 29087512
- Zfp42 (zinc finger protein 42): inferred by curator [TRRUST]; PMID 29087512, 16714766
- Zfp57 (zinc finger protein 57): chromatin immunoprecipitation assay, inferred by curator [GTRD, TRRUST]; PMID 25445595, 29087512, 27924024
- Zfp819 (zinc finger protein 819): chromatin immunoprecipitation assay, inferred by curator [GTRD, TRRUST]; inferred by curator [TRRUST]; PMID 29087512, 27924024, 23954693; inferred by curator [TRRUST]; chromatin immunoprecipitation assay, inferred by curator [GTRD, TRRUST]; PMID 29087512, 23954693, 27924024

Transcription factor: Nanog (Nanog homeobox)
